# TG(18:0/18:4(6Z,9Z,12Z,15Z)/20:4(8Z,11Z,14Z,17Z))

Organism: Homo sapiens
Source: Harmonizome dataset HMDB Metabolites of Enzymes
Set type: metabolite
Association: protein-metabolite associations by manual literature curation
Measurement: association by literature curation

Genes (34):
APOA1, APOA4, APOA5, APOB, APOC3, APOE, CD36, CEL, CES1, CETP, CPT1A, CPT1B, CPT2, DGAT1, DGAT2, LIPA, LIPC, LIPE, LIPF, LIPG, LPL, MGLL, MOGAT1, MOGAT2, MOGAT3,
MTTP, P4HB, PLB1, PNLIP, PNLIPRP1, PNLIPRP2, PNPLA3, PNPLA4, SLC27A1

Link: http://www.hmdb.ca/metabolites/HMDB45338
